Gene set: 16740756-Table1
Species: Homo sapiens
Database: Harmonizome dataset GeneSigDB Published Gene Signatures
Study: PMID:16740756
Link: http://genesigdb.org/genesigdb/signaturedetail.jsp?signatureId=16740756-Table1
Set type: PubMedID
Association: gene-PubMedID associations by PubMedID of publication reporting gene signature
Measurement: association by data aggregation

Genes (21):
- ATRX (ATRX chromatin remodeler)
- OGT (O-linked N-acetylglucosamine (GlcNAc) transferase)
- EGF (epidermal growth factor)
- FUT7 (fucosyltransferase 7)
- TAL2 (TAL bHLH transcription factor 2)
- GNB1 (G protein subunit beta 1)
- ARHGDIG (Rho GDP dissociation inhibitor gamma)
- ILF3 (interleukin enhancer binding factor 3)
- E2F4 (E2F transcription factor 4)
- ATP5F1A (ATP synthase F1 subunit alpha)
- CREB3 (cAMP responsive element binding protein 3)
- UBE2I (ubiquitin conjugating enzyme E2 I)
- GHRHR (growth hormone releasing hormone receptor)
- RER1 (retention in endoplasmic reticulum sorting receptor 1)
- CHD4 (chromodomain helicase DNA binding protein 4)
- TNFSF9 (TNF superfamily member 9)
- MSX2 (msh homeobox 2)
- GUCA2B (guanylate cyclase activator 2B)
- MT3 (metallothionein 3)
- FCN2 (ficolin 2)
- INSR (insulin receptor)
